RP11-69H7.3
Homo sapiens, miEAA, NPInter mature

microRNAs (3):
hsa-miR-149-3p, hsa-miR-296-3p, hsa-miR-6835-3p
